Term: trophoblast
Species: Mus musculus
Database: TISSUES (Jensen lab), knowledge channel; confidence from 1 to 5
Description: A thin layer of ectoderm that forms the wall of many mammalian blastulas and functions in the nutrition and implantation of the embryo.
Identifier: BTO:0001079
Parent terms: part of blastula
Aspect: BrendaTissueOBO

Genes annotated directly: confidence 4, UniProtKB-RC (4):
Cxcr2, Tox4, Tbp, Trap1a
